Organism: Homo sapiens
Source: miEAA, miRTarBase mature

microRNAs (5):
hsa-miR-93-3p, hsa-miR-8075, hsa-miR-548av-3p, hsa-miR-6882-3p, hsa-miR-6743-3p

microRNA set: PDYN
